Huntington's disease
Drosophila melanogaster, Alliance of Genome Resources disease annotations

A neurodegenerative disease that has material basis in autosomal dominant inheritance and is characterized by unwanted choreatic movements, behavioral and psychiatric disturbances and dementia and has material basis in expansion of CAG triplet repeats (glutamine) resulting in neuron degeneration affecting muscle coordination, cognitive abilities.

Identifier: DOID:12858
Synonyms: HD; Huntington's chorea; Huntington chorea; Huntington Chronic Progressive Hereditary Chorea; Huntington disease; juvenile Huntington disease
Parent terms: is a choreatic disease; is a dementia; is a cognitive disorder; is a basal ganglia disease; is a Nervous System Heredodegenerative Disorders
Evidence codes: IEA electronic annotation

Associated genes (81):
- Sirt1 (Sirtuin 1): marker via orthology, IEA based on SIRT1 (Hsa)
- Decay (Death executioner caspase related to Apopain/Yama): marker via orthology, IEA based on CASP3 (Hsa)
- htt (huntingtin): implicated, CEA (htt<98E2>) PMID:35853002; CEA (P{GD14339}unspecified) PMID:20890443; CEA (P{TRiP.HMS02845}unspecified) PMID:27809764; 2 more | implicated via orthology, IEA based on HTT (Hsa); IEA based on HTT (Hsa), Htt (Mmu), Htt (Rno), htt (Dre) | marker via orthology, IEA based on HTT (Hsa)
- Nca (Neurocalcin): marker via orthology, IEA based on HPCA (Hsa)
- Synd (Syndapin): implicated via orthology, IEA based on sdpn-1 (Cel)
- Ace (Acetylcholine esterase): marker via orthology, IEA based on ACHE (Hsa), BCHE (Hsa)
- Eaat2 (Excitatory amino acid transporter 2): marker via orthology, IEA based on SLC1A2 (Hsa)
- Grik (grik): implicated via orthology, IEA based on GRIK2 (Hsa)
- key (kenny): marker via orthology, IEA based on OPTN (Hsa)
- FoxP (Forkhead box P): marker via orthology, IEA based on FOXP1 (Hsa)
- Cip4 (Cdc42-interacting protein 4): marker via orthology, IEA based on TRIP10 (Hsa)
- CG5001 (uncharacterized protein): implicated via orthology, IEA based on DNAJB1 (Hsa)
- Parp1 (Poly-(ADP-ribose) polymerase 1): marker via orthology, IEA based on PARP1 (Hsa)
- CG32409 (uncharacterized protein): implicated via orthology, IEA based on RRS1 (Sce)
- Pde9 (Phosphodiesterase 9): implicated via orthology, IEA based on Pde9a (Rno)
- Tre1 (Trapped in endoderm 1): marker via orthology, IEA based on MTNR1A (Hsa)
- Hsc70-4 (Heat shock protein 70 cognate 4): implicated, CEC (P{UAS-Hsc70-4.K71S}unspecified|P{UAS-HTT.Q48}unspecified) PMID:16009936
- srl (spargel): marker via orthology, IEA based on PPARGC1A (Hsa), Ppargc1a (Rno); IEA based on PPARGC1A (Hsa) | implicated via orthology, IEA based on PPARGC1A (Hsa)
- porin (porin): implicated, CEC (P{lacW}porin<k05123>|P{UAS-HTT.ex1.Q93}unspecified) PMID:25611391
- Drice (Death related ICE-like caspase): marker via orthology, IEA based on CASP3 (Hsa)
- Prosbeta1 (Proteasome beta1 subunit): marker via orthology, IEA based on PSMB9 (Hsa)
- Jhedup (Juvenile hormone esterase duplication): marker via orthology, IEA based on ACHE (Hsa)
- Timp (Tissue inhibitor of metalloproteases): marker via orthology, IEA based on TIMP2 (Hsa)
- Ask1 (Apoptotic signal-regulating kinase 1): implicated via orthology, IEA based on MAP3K5 (Hsa)
- B52 (B52): marker via orthology, IEA based on SRSF6 (Hsa)
- KaiR1D (Kainate-type ionotropic glutamate receptor subunit 1D): implicated via orthology, IEA based on GRIK2 (Hsa)
- Itpr (Inositol 1,4,5,-trisphosphate receptor): marker via orthology, IEA based on Itpr1 (Rno)
- CatB (Catalase B): marker via orthology, IEA based on Cat (Rno)
- cnc (cap-n-collar): marker via orthology, IEA based on Nfe2l2 (Rno)
- Est-P (Esterase P): marker via orthology, IEA based on ACHE (Hsa)
- GluRIIE (Glutamate receptor IIE): implicated via orthology, IEA based on GRIK2 (Hsa)
- Hip14 (Huntingtin-interacting protein 14): implicated via orthology, IEA based on Zdhhc13 (Mmu), Zdhhc17 (Mmu)
- Gss1 (Glutathione synthetase 1): implicated via orthology, IEA based on GSH2 (Sce)
- Fim (Fimbrin): implicated via orthology, IEA based on SAC6 (Sce)
- Hsp110 (Heat shock protein 110): implicated, CEC (P{GMR-HTT.Q120}unspecified|P{UAS-Hsp110.K}unspecified) PMID:24091676 | implicated via orthology, IEA based on HSPA4L (Hsa)
- AMPKalpha (AMP-activated protein kinase alpha subunit): implicated via orthology, IEA based on PRKAA1 (Hsa)
- Cyt-c-d (Cytochrome c distal): marker via orthology, IEA based on CYCS (Hsa)
- Spn (Spinophilin): marker via orthology, IEA based on PPP1R9A (Hsa)
- Kdm5 (Lysine demethylase 5): marker via orthology, IEA based on KDM5C (Hsa)
- milt (milton): implicated via orthology, IEA based on HAP1 (Hsa)
- ewg (erect wing): implicated via orthology, IEA based on NRF1 (Hsa)
- Dop1R1 (Dopamine 1-like receptor 1): marker via orthology, IEA based on Drd1 (Rno)
- CrebB (Cyclic-AMP response element binding protein B): implicated, CEC (P{gdCREB.I}unspecified|P{UAS-HTT.Q48}unspecified) PMID:16009936 | marker via orthology, IEA based on Creb1 (Rno)
- Atg18b (Autophagy-related 18b): implicated via orthology, IEA based on atg-18 (Cel)
- TFAM (mitochondrial transcription factor A): implicated via orthology, IEA based on TFAM (Hsa)
- Cyt-c-p (Cytochrome c proximal): marker via orthology, IEA based on CYCS (Hsa)
- Git (G protein-coupled receptor kinase interacting ArfGAP): marker via orthology, IEA based on GIT1 (Hsa)
- Gs1 (Glutamine synthetase 1): implicated via orthology, IEA based on GLUL (Hsa)
- mt:ND3 (mitochondrial NADH-ubiquinone oxidoreductase chain 3): implicated via orthology, IEA based on Mt-nd3 (Rno)
- Cat (Catalase): marker via orthology, IEA based on Cat (Rno)
- CG30156 (uncharacterized protein): implicated via orthology, IEA based on HLJ1 (Sce)
- CG14715 (uncharacterized protein): implicated via orthology, IEA based on FPR2 (Sce)
- Gabat (gamma-aminobutyric acid transaminase): implicated via orthology, IEA based on ABAT (Hsa), Abat (Rno)
- park (parkin): implicated, CEC (P{EP}park<1>|P{UAS-HTT.ex1.Q93}unspecified) PMID:25611391
- CG11155 (uncharacterized protein): implicated via orthology, IEA based on GRIK2 (Hsa)
- Atg18a (Autophagy-related 18a): implicated via orthology, IEA based on atg-18 (Cel)
- Marf (Mitochondrial assembly regulatory factor): implicated, CEC (P{UAS-HTT.ex1.Q93}unspecified|P{UAS-Marf.RNAi.U}unspecified) PMID:25611391
- sNPF-R (short neuropeptide F receptor): implicated via orthology, IEA based on NPY2R (Hsa)
- nej (nejire): marker via orthology, IEA based on CREBBP (Hsa)
- mt:CoII (mitochondrial Cytochrome c oxidase subunit II): marker via orthology, IEA based on MT-CO2 (Hsa)
- CG3061 (uncharacterized protein): implicated via orthology, IEA based on HLJ1 (Sce)
- Tbp (TATA binding protein): marker via orthology, IEA based on TBP (Hsa)
- Hsf (Heat shock factor): implicated via orthology, IEA based on HSF1 (Hsa)
- VAChT (Vesicular acetylcholine transporter): marker via orthology, IEA based on SLC18A3 (Hsa)
- Gss2 (Glutathione synthetase 2): implicated via orthology, IEA based on GSH2 (Sce)
- GluRIID (Glutamate receptor IID): implicated via orthology, IEA based on GRIK2 (Hsa)
- GluRIIB (Glutamate receptor IIB): implicated via orthology, IEA based on GRIK2 (Hsa)
- CG4313 (uncharacterized protein): marker via orthology, IEA based on MTNR1A (Hsa)
- Sin3A (Sin3A): marker via orthology, IEA based on SIN3A (Hsa)
- CG4757 (uncharacterized protein): marker via orthology, IEA based on ACHE (Hsa)
- Gpxl (Glutathione peroxidase-like): marker via orthology, IEA based on GPX1 (Hsa), GPX6 (Hsa)
- yps (ypsilon schachtel): implicated via orthology, IEA based on cey-2 (Cel), cey-3 (Cel)
- CalpA (Calpain-A): implicated, CEC (P{GMR-HTT.Q120}unspecified|P{KK104532}unspecified) PMID:25257175
- clumsy (clumsy): implicated via orthology, IEA based on GRIK2 (Hsa)
- Nmdar2 (NMDA receptor 2): implicated via orthology, IEA based on GRIN2A (Hsa), GRIN2B (Hsa)
- DnaJ-1 (DnaJ-like-1): implicated, CEC (P{GMR-HTT.Q120}unspecified|P{UAS-DNaJ-1.Kb}unspecified) PMID:24091676 | implicated via orthology, IEA based on DNAJB1 (Hsa)
- Dcp-1 (Death caspase-1): marker via orthology, IEA based on CASP3 (Hsa)
- Atf-2 (Activating transcription factor-2): marker via orthology, IEA based on ATF2 (Hsa)
- Gs2 (Glutamine synthetase 2): implicated via orthology, IEA based on GLUL (Hsa)
- E2f1 (E2F transcription factor 1): marker via orthology, IEA based on E2F1 (Hsa), E2f1 (Rno)
- egg (eggless): marker via orthology, IEA based on SETDB1 (Hsa)
